tRNA uridine(34) acetyltransferase activity
Schizosaccharomyces pombe, Gene Ontology annotations

Catalysis of the reaction: acetyl-CoA + H2O + S-adenosyl-L-methionine + uridine(34) in tRNA = 5'-deoxyadenosine + carboxymethyluridine(34) in tRNA + CoA + 2 H+ + L-methionine.

Identifier: GO:0106261
Parent terms: is a acetyltransferase activity; is a catalytic activity, acting on a tRNA
Aspect: molecular function
Evidence codes: IEA electronic annotation; ISS sequence or structural similarity

Genes annotated directly (1):
- elp3 (elongator complex histone acetyltransferase subunit Elp3): enables, IEA; ISS
